Organism: Candidozyma auris
Source: Gene Ontology annotations
Aspect: biological process
Evidence codes: IEA electronic annotation

Genes annotated directly (2):
- B9J08_001068: acts upstream of or within, IEA
- B9J08_004403: acts upstream of or within, IEA

GO term: mitochondrial respiratory chain complex IV assembly
The aggregation, arrangement and bonding together of a set of components to form respiratory chain complex IV (also known as cytochrome c oxidase) in the mitochondrial inner membrane.
Identifier: GO:0033617
Synonyms: mitochondrial cytochrome c oxidase assembly; mitochondrial cytochrome c oxidase complex assembly
Parent terms: is a respiratory chain complex IV assembly; is a mitochondrial respiratory chain complex assembly
